Organism: Mus musculus
Source: UniBind robust binding sites (part 4 of 4)
Method: ChIP-seq peaks with a well-placed motif match, within 1000 bases of a transcription start site; from most of the collection's experiments

Genes with a site, most supported first, continued:
Gm26912, Cdca4, Brf1, Crip2, ENSMUSG00000095571, ENSMUSG00000102502, Gm11027, D430020J02Rik, ENSMUSG00000089482, ENSMUSG00000113575, Sp4, Abcb5, Asb13, Gm2123, Akr1c19, Adarb2, Gm28155, ENSMUSG00000113755, B3galnt2, Psma2, Mrpl32, Inhba, Rala, Vps41, Trgc2,
Sfrp4, H4c11, H1f5, Vmn1r216, Gm11333, H2bc7, H2ac7, ENSMUSG00000105924, H4c4, H4c1, Slc17a1, Gm22013, Acot13, Tdp2, Gm23206, Gm11376, Gm48883, Gmds, ENSMUSG00000113965, Serpinb1a, Bphl, ENSMUSG00000113883, Gm6129, Pxdc1, Gm15908,
Eci3, Gm40910, Gm47217, Gm48629, 1700011B04Rik, Gm48707, Gm48056, Gm48192, Rps17-ps1, ENSMUSG00000114247, Nedd9, Gm26877, Tmem170b, Gm47118, Nol7, Gm33195, Jarid2, Gm34466, Mylip, ENSMUSG00000089211, Gm22960, ENSMUSG00000089131, Id4, A330033J07Rik, ENSMUSG00000097375,
Cks2, Gm26651, Gm33424, ENSMUSG00000080454, Faf2, Rnf44, Tspan17, Prelid1, Mxd3, Lman2, Mir6943, Kif27, Gm47359, Gm34558, 4930486L24Rik, Gm47602, Zfp367, Gm47513, Gm47250, Ptdss1, Mterf3, Zfp712, ENSMUSG00000114516, Zfp457, Zfp456,
Gm28041, Zfp738, Zfp493, 1700100L14Rik, ENSMUSG00000113909, Erap1, ENSMUSG00000113015, Slf1, ENSMUSG00000114522, Gm4211, Acot12, 4833422C13Rik, ENSMUSG00000099004, Zfyve16, AW495222, ENSMUSG00000093106, Wdr41, Pde8b, Gm48730, Gcnt4, Hexb, Btf3, Gm9828, Gm47550, 2310020H05Rik,
Mccc2, Ocln, Ccnb1, Nln, Sgtb, Kif2a, Gm31452, ENSMUSG00000093334, Gm30747, Depdc1b, ENSMUSG00000090358, ENSMUSG00000114307, Gm38397, Gm48802, Ankrd55, Gm8795, Mcidas, Snx18, Emb, Gm17509, Pdhb, ENSMUSG00000114532, Il3ra, Gm48860, Nek10,
ENSMUSG00000114548, Gm48395, Kcnk16, Anxa7, Chchd1, ENSMUSG00000095087, ENSMUSG00000097577, ENSMUSG00000088456, Kat6b, Dusp13b, Samd8, Zfp503, Gm47907, Gm47921, Anxa11, Slmap, Dennd6a, Tasor, Tkt, Uqcc5, ENSMUSG00000089241, ENSMUSG00000090459, ENSMUSG00000115523, Wapl, ENSMUSG00000115007,
Tspan14, Gnpnat1, Cnih1, Gm48933, Dlgap5, Gm48975, Tep1, Gm26782, Rnase10, Pabpn1, Rnf31, Psme2, Irf9, Cideb, Cpap, Gm16973, ENSMUSG00000094250, Gm8971, Gm48447, Gm49298, 4930556J02Rik, ENSMUSG00000115531, Ints6, Wdfy2, Mir8098,
Xkr6, ENSMUSG00000087652, Ptk2b, Dpysl2, Gm5464, Ebf2, Kctd9, Cdca2, Dmtn, Gm16549, Cysltr2, Gm4278, Gm15629, Snora31, Gm32815, Diaph3, Klf12, Commd6, ENSMUSG00000094275, Slitrk6, Gm38045, Gm22379, Rap2a, Dock9, ENSMUSG00000085615,
ENSMUSG00000090674, Nadk2, Agxt2, Rai14, Cdh9, ENSMUSG00000107924, Gm49091, Erich5, Gm22208, Gm49195, Nipal2, Spag1, ENSMUSG00000115811, Gm10384, Zfp706, Gm15940, Gm22353, Oxr1, Gm49453, Emc2, Gm10373, Eny2, Nudcd1, Eif3h, Utp23,
ENSMUSG00000072584, ENSMUSG00000095792, Mtbp, Mrpl13, Has2os, Ntaq1, Fam91a1, Gm24041, Tmem65, Gm7691, ENSMUSG00000116498, Col22a1, Lypd2, ENSMUSG00000101132, Gm37042, Gm28069, Gm28114, Mafa, Naprt, Scrib, ENSMUSG00000088128, Sharpin, Maf1, Adck5, Tonsl,
Ppp1r16a, Gpt, Commd5, Rpl8, Gm49490, Nol12, Eif3l, Csnk1e, ENSMUSG00000064409, Tab1, Mir5113, Slc25a17, Rbx1, Chadl, Polr3h, Cenpm, Pheta2, Gm49421, ENSMUSG00000075517, Gm49463, Arfgap3, Bik, Mcat, Samm50, Nup50,
Wnt7b, Gm49539, Trmu, Gm49548, Gm49472, Creld2, Alg12, Mlc1, Ncaph2, Lmf2, Cimap1b, Twf1, Gm49173, Slc38a1, Col2a1, Kansl2, Rnd1, Prkag1, Lmbr1l, Tuba1b, ENSMUSG00000116223, Fmnl3, Tmbim6, ENSMUSG00000037438, Gm49495,
Gm20564, Atf1, Tmt1a3, Gm5475, Fignl2, Gm35853, Krt84, Itgb7, Rarg, Aaas, Gm36246, Calcoco1, Cbx5, Crebbp, Rogdi, Usp7, Dexi, Clec16a, Socs1, Snn, Gm15868, Gm49573, ENSMUSG00000088993, Slc7a4, Txnrd2,
B3gnt5, Parl, Cyp2ab1, Gm20615, Fam131a, Gm49750, Mir7680, Gm16863, Igf2bp2, Crygs, Gm26447, Gm24616, Mir690, ENSMUSG00000116581, Gm49705, Gm15729, Wdr53, Fbxo45, Snx4, Gm15657, Hcls1, Gsk3b, Upk1b, Boc, Mir3081,
Cd200r4, Cd200r3, Atg3, Slc35a5, Abhd10, ENSMUSG00000095796, Ift57, Nfkbiz, Cep97, Pcnp, Senp7, Tfg, Gm20942, Cldnd1, Or5ac19, Nsun3, Vgll3, ENSMUSG00000092693, Hspa13, ENSMUSG00000050299, Gm45029, Cxadr, Gm49603, Gm49604, Gm49228,
ENSMUSG00000098604, Gm25896, Ltn1, Cct8, B130034C11Rik, Bach1, ENSMUSG00000116885, Synj1, Ifnar2, Il10rb, A930006K02Rik, Gm49626, Gm49625, Tmem50b, Itsn1, Atp5po, ENSMUSG00000087190, Gm23210, ENSMUSG00000051297, Mir802, Cbr1b, 1600002D24Rik, B230307C23Rik, ENSMUSG00000097874, Gm4829,
Synj2, Dynlt1c, Rsph3b, Gm49719, Tagap, Rsph3a, Gm1604a, Rnaset2a, Gm49673, Sft2d1, 4930506C21Rik, Gm49987, T2, 6530411M01Rik, Pnldc1, Mrpl18, Tcp1, Gm5091, Gm6686, Vmn1r225, Zfp54, Zfp948, Zfp820, Zfp944, Zfp758,
Zfp945, 6330415G19Rik, Gm15947, Bricd5, Tsc2, Nthl1, Clcn7, Chtf18, Rpusd1, Mcrip2, Pigq, Ggnbp1, Bak1, Hmga1, Gm49774, Spdef, ENSMUSG00000085846, ENSMUSG00000117007, ENSMUSG00000098994, Cdkn1a, Mtch1, Tbc1d22b, Tmem217, Gm28052, Gm50017,
1700097N02Rik, Tff2, Tff1, Pde9a, Gm50102, ENSMUSG00000013562, U2af1, Gm30571, Hsf2bp, Cyp4f41-ps, Zfp472, Adamts10, Tapbp, Gm19412, Rps18, Vps52, Aif1, Ltb, Mir6973a, Sfta2, Ddr1, Dhx16, Prr3, ENSMUSG00000092460, Polr1has,
Polr1h, ENSMUSG00000092556, Pla2g7, Nfkbie, Mrpl2, Klc4, Mea1, Klhdc3, Tbcc, Taf8, Gm20517, Bysl, Med20, Pgc, Gm37173, ENSMUSG00000102212, Rab5a, Zfp119a, Rpl21-ps6, Yju2, Gm16712, Catsperd, Lonp1, Ranbp3, Nrtn,
Trip10, Vapa, ENSMUSG00000097282, Gm20703, Myl12b, Myom1, Gm18738, Alk, Strn, ENSMUSG00000091549, Cebpzos, Rmdn2, Srsf7, Ttc39d, Eml4, Mta3, Dync2li1, Gm49969, 2010106C02Rik, Socs5, Mir1893, Gm28529, Odad2, Wac, ENSMUSG00000117505,
Usp14, Rock1, Cables1, ENSMUSG00000097440, Cabyr, Zfp521, ENSMUSG00000117627, Dsg2, Mep1b, Asxl3, Pik3c3, Ammecr1l, Sft2d3, Wdr36, Nrep, Gm10549, Apc, Fam13b, Nme5, Cdc25c, ENSMUSG00000097755, Gm50144, Snora74a, ENSMUSG00000104863, Matr3,
Cxxc5, Gm41693, Pcdhgc3, Diaph1, Dele1, 1700086O06Rik, Rnf14, Gm23205, Gm8302, Arhgap26, Yipf5, Spink1, Ythdc2, Pggt1b, ENSMUSG00000118002, ENSMUSG00000046487, Tnfaip8, Gm27026, ENSMUSG00000118240, Gm4221, Gm24514, Lmnb1, Gm19519, Dctn4, Rbm22,
Mir7220, Slc26a2, Csnk1a1, Afap1l1, Gm50338, Zfp532, ENSMUSG00000117992, Lman1, Gm50142, Gnal, Ldlrad4, ENSMUSG00000117891, Gm4402, Rab27b, Mex3c, Me2, BC031181, Gm50313, ENSMUSG00000118311, Zbtb7c, Gm23895, Kcng2, Nfatc1, Sall3, Gm27239,
Rpl21-ps8, 4930445N18Rik, Gm50413, Gm50311, Tcirg1, Rps6kb2, Rce1, Sptbn2, Rbm4, Ccs, Actn3, Zdhhc24, 4930481A15Rik, Mus81, ENSMUSG00000117966, Nscme3l, ENSMUSG00000098543, ENSMUSG00000098974, ENSMUSG00000098986, Cdc42ep2, Trmt112, Fermt3, Plaat5, Polr2g, Hnrnpul2,
Ttc9c, B3gat3, Dagla, Vps37c, Tmem109, Gm47242, ENSMUSG00000086213, Glyat, Or5b94, Or5b95, ENSMUSG00000088601, Rorb, Aldh1a7, Gda, 1110059E24Rik, Smc5, Dock8, Gm34432, Gm50378, 4931403E22Rik, ENSMUSG00000092617, D930032P07Rik, Plpp6, Gm9895, Jak2,
Dkk1, Cstf2t, Asah2, Ankrd22, Acta2, Gm50257, Gm47773, ENSMUSG00000087783, ENSMUSG00000114235, Ppp1r3c, Myof, Pgam1, Loxl4, ENSMUSG00000092871, Chuk, Gm50334, Scd4, Tlx1, Mir146b, Arl3, Pcgf6, Sfr1, Add3, Gm16298, Casp7,
Plekhs1, Trub1, Atrnl1, Mir5623, Eif3a, Sfxn4, Rpp38, Dclre1c, Cdnf, Msantd7, Hspa14, Gm13181, ENSMUSG00000087355, Gm13217, 8030442B05Rik, Pfkfb3, Gm13326, Skida1, ENSMUSG00000086340, Mir7655, Dnajc1, Gm13348, Gm13356, Psd4, Arrdc1,
ENSMUSG00000093190, Anapc2, Ssna1, Tmem210, Entpd2, Dnlz, ENSMUSG00000086779, 0610009E02Rik, Abo, Cfap77, ENSMUSG00000048316, Coq4, Trub2, Set, Spout1, Nup188, Dolk, Tor1b, Tor1a, Prrc2b, Pomt1, Uck1, Swi5, St6galnac6, Fpgs,
Tor2a, Ptrh1, Niban2, Gm13523, B3galt9, Gm24905, Ttll11, Mrrf, Rbm18, ENSMUSG00000081496, ENSMUSG00000082931, Nr6a1, Wdr38, ENSMUSG00000085755, Golga1, Gm13504, Orc4, Mbd5, Gm13498, Nmi, Nr4a2, ENSMUSG00000086129, Tanc1, Marchf7, Pla2r1,
Itgb6, Ifih1, Gm13616, Cers6, Myo3b, Tlk1, Slc25a12, Gm13746, Rps13-ps8, Sp3, ENSMUSG00000086546, Hoxd9, Gm28793, ENSMUSG00000086044, Nfe2l2, E030042O20Rik, Agps, Osbpl6, ENSMUSG00000092825, Plekha3, Ccdc141, Gm14469, Dnajc10, ENSMUSG00000082494, ENSMUSG00000081801,
Lrrc55, Gm13716, Or5ak21-ps1, Gm13720, Or10ag56, Nr1h3, Cstpp1, Harbi1, Atg13, Mir1955, Mir129-2, Mir129b, Ehf, ENSMUSG00000076233, ENSMUSG00000082845, Cd59b, Gm10799, Hipk3, Cstf3, Qser1, ENSMUSG00000098946, ENSMUSG00000099243, Elp4, Immp1l, Gm14014,
ENSMUSG00000105450, Gm22813, Mettl15, Muc15, Katnbl1, ENSMUSG00000087106, Arhgap11a, Gm28183, Thbs1, Gpr176, Pak6, Spint1, Nusap1, Oip5, Rpap1, Tyro3, Ehd4, ENSMUSG00000065083, Ubr1, Tgm5, Golm2, Duoxa1, Slc30a4, ENSMUSG00000065851, ENSMUSG00000103957,
Fahd2a, Bub1, Acoxl, Mertk, Tmem87b, AI847159, Slc20a1, Gm56350, Snrpb, Mrps26, 4930473A02Rik, Fastkd5, Lzts3, Slc4a11, Dnaaf9, Rnf24, Rpl23a-ps4, Shld1, Crls1, Gm14104, Plcb4, Mkks, Slx4ip, Gm56450, Flrt3,
Snrpb2, Gm11673, Polr3f, Dzank1, Smim26, ENSMUSG00000098763, A530006G24Rik, 9030622O22Rik, ENSMUSG00000082341, Fkbp1a, ENSMUSG00000087433, Plagl2, Dnmt3b, ENSMUSG00000079000, Gm15557, Cep250, Rab5if, 5430405H02Rik, Mir7685, Snhg17, 9130015L21Rik, Plcg1, Ttpal, Wfdc12, Wfdc2,
Elmo2, Gm11465, Gm11468, Ddx27, Zfas1, Gm25878, Gm23201, Snai1, ENSMUSG00000085411, Atp9a, AY702102, Rae1, Gnas, Atp5f1e, Prelid3b, Rbbp8nl, Gata5os, Gid8, Ppdpf, Zgpat, Arfrp1, Polr3k, Il7, ENSMUSG00000088229, C030034L19Rik,
ENSMUSG00000102834, Impa1, Ralyl, Cyp7b1, Armc1, Mtfr1, ENSMUSG00000082766, Gm17935, Tbl1xr1, ENSMUSG00000088115, ENSMUSG00000105670, Fndc3b, Pld1, Tnik, Rpl22l1, ENSMUSG00000103827, Lrrc31, Gm38080, Mir7008, Zfp639, Mfn1, Gm42693, Atp11b, Gm43255, Gm11548,
Rps23-ps1, Gm26404, ENSMUSG00000087457, 5430434I15Rik, Gm42786, Pgrmc2, ENSMUSG00000106000, Gm18843, ENSMUSG00000102715, ENSMUSG00000103012, Gm37209, Naa15, Gm38252, ENSMUSG00000102808, Ufm1, Trpc4, Tm4sf1, Pfn2, Aadac, Arhgef26, Tiparp, Mlf1, Gm20754, Gm37256, Tmem144,
ENSMUSG00000102595, Tlr2, Tmem154, Gm38313, Glt28d2, Gm37240, ENSMUSG00000106508, Hdgf, Nes, Gm37584, Arhgef2, ENSMUSG00000093390, Slc50a1, ENSMUSG00000086389, Efna4, Gm15417, Flad1, Pmvk, Tpm3, Rps27, Gm45354, Ilf2, S100a6, Sprr1a, S100a10,
Them5, Selenbp2, Pip5k1a, Vps72, Gabpb2, Gm16740, Setdb1, Arnt, Ensa, H3c13, Hjv, ENSMUSG00000074398, Cd160, Acp6, ENSMUSG00000105245, Phgdh, Gdap2, Wdr3, Gm42868, Gm42869, ENSMUSG00000106227, Ttf2, Cd2, Igsf3, Gm42941,
Ngf, ENSMUSG00000054379, Gm43060, ENSMUSG00000106371, Gm42699, Gm43256, Gm43582, Gm29572, St7l, Wdr77, Atp5pb, Gm42890, Gm6522, Slc16a4, Rbm15, Gstm1, Gnai3, Psma5, ENSMUSG00000085102, Eeig2, ENSMUSG00000105371, Gm42457, Gm42893, ENSMUSG00000106314, Gm42664,
Gm42777, Abcd3, Arln, 4933405D12Rik, Gm17225, Ap1ar, Gm43653, ENSMUSG00000105550, Lrit3, Pla2g12a, Casp6, Rpl34, Gm42997, Gm43349, Aimp1, Tbck, Npnt, Arhgef38, Cenpe, Bdh2, ENSMUSG00000105545, Gm25080, Adh7, 0610031O16Rik, Adh1,
Gm16559, Adh6-ps1, ENSMUSG00000105396, Bmpr1b, Gbp5, Gbp7, Gm43614, Gm42704, ENSMUSG00000106367, ENSMUSG00000106057, Clca3a1, Clca3a2, Clca3b, Gm43408, Syde2, Mcoln2, Ctbs, ENSMUSG00000048652, Zzz3, Ptger3, Rpe65, Gm11785, Tox, Mir3471-1, Gm11827,
Ints8, Triqk, Nbn, Klhl32, ENSMUSG00000087316, Gm11927, Rragd, Pm20d2, Cnr1, Aco1, 4933428C19Rik, Nfx1, Dcaf12, Ubap1, Kif24, Nudt2, Dnai1, Rpp25l, Rusc2, Ccdc107, Rmrp, Tpm2, ENSMUSG00000043770, Hrct1, ENSMUSG00000088892,
Gm22055, Gm12411, Stra6l, Anp32b, Nans, Rnf20, Smc2, Smc2os, Fsd1l, Tmem38b, Rad23b, Gm12520, Epb41l4b, ENSMUSG00000073843, Mup-ps5, Orm1, ENSMUSG00000110373, ENSMUSG00000087540, Ttc39b, Snapc3, Plin2, Gm12630, Mir6402, Elavl2, ENSMUSG00000077622,
Gm28096, Gm12708, ENSMUSG00000084939, ENSMUSG00000085710, Patj, I0C0044D17Rik, Itgb3bp, Mir101a, 0610043K17Rik, Dynlt5, Mier1, Usp24, Acot11, Gm12746, Cyb5rl, Mrpl37, Gm12869, Cpt2, Gm23354, Gm17354, Gm12741, Ttc39a, Skint6, Cyp4a12a, Cyp4a30b,
Cyp4a31, Mknk1, Tesk2, Plk3, ENSMUSG00000095209, Kif2c, Rnf220, Ipo13, Elovl1, Lao1, Slc2a1, ENSMUSG00000086683, P3h1, Exo5, Zfp69, ENSMUSG00000083109, Ppt1, Gm12900, ENSMUSG00000081528, Rhbdl2, Gnl2, Thrap3, Gm25323, Trappc3, Ago3,
Clspn, Fabp3, ENSMUSG00000073752, ENSMUSG00000083757, Snora73a, Snhg3, Rpa2, Map3k6, Trnp1, ENSMUSG00000093886, ENSMUSG00000083885, Arid1a, Ldlrap1, Hmgcl, Ece1, Cda, Rnf186, ENSMUSG00000092909, Gm52956, Ubr4, Gm21969, Klhdc7a, Mir2139, Arhgef10l, Gm13055,
Dnajc16, Fhad1, ENSMUSG00000028590, Gm52990, ENSMUSG00000093919, Pex14, Gm13071, Gm13067, Rere, Gm13091, Thap3, Chd5, A430005L14Rik, Pex10, Ski, Slc35e2, 9430015G10Rik, Gm42435, Fam133b, Gm43017, Akap9, Cyp51, Gtpbp10, Steap1, Speer1c,
Gm42675, Speer4f1, Sema3c, Gm43215, Fam185a, Ccdc146, Pmpcb, Psmc2, Dnajc2, ENSMUSG00000088359, ENSMUSG00000105987, Rint1, Agap3, Galnt11, ENSMUSG00000054116, Gm18343, Lmbr1, ENSMUSG00000097561, Cgref1, Abhd1, Krtcap3, Fndc4, Gckr, Rbks, Babam2,
ENSMUSG00000107277, Prr14l, Ywhah, ENSMUSG00000081618, Ctbp1, Uvssa, Tmem129, Tacc3, Nsd2, Zfyve28, Cfap99, Slc75a1, Rgs12, Hgfac, Acox3, Sh3tc1, H2af-ps1, Gm24878, Gm43184, Gm42429, Gm43507, ENSMUSG00000029089, ENSMUSG00000105442, Gm43178, ENSMUSG00000106538,
Gm43721, Gm42565, Gm42564, Tlr6, Gm43289, Gm43290, Smim14, Gm43552, ENSMUSG00000107195, Gm26725, Gm22929, ENSMUSG00000107125, ENSMUSG00000082420, Slc30a9, 4930425K10Rik, ENSMUSG00000107257, Atp10d, Ociad1, Gm42732, ENSMUSG00000107272, Gm42802, Gm42803, Gm43658, Pdcl2, 4930432L08Rik,
Exoc1, Ppat, Paics, Adgrl3, ENSMUSG00000106282, Gm7631, ENSMUSG00000105315, Csn3, Gm6366, Cxcl15, ENSMUSG00000094938, Gm15710, ENSMUSG00000094471, Cxcl13, Anxa3, Gm43144, Plac8, Ptpn13, Gm15844, Aff1, Hsd17b11, ENSMUSG00000097877, Gbp9, Zfp644, Gm28039,
Evi5, Dipk1a, Mtf2, Gtpbp6, Chek2, Hscb, Gm42778, Gm42489, ENSMUSG00000106191, Ssh1, ENSMUSG00000086302, Ankrd13a, Git2, 4930515G01Rik, ENSMUSG00000086054, Hnf1aos2, Gm10401, Pop5, Dynll1, ENSMUSG00000086368, Rab35, 1110006O24Rik, Gm14507, Gm43052, Plbd2,
Oas1h, Trafd1, Gm42917, Gm42020, Ccdc63, 4932422M17Rik, Gm42651, Clip1, Gm43797, Kntc1, Rsrc2, Hip1r, Rilpl2, Atp6v0a2, Gm32585, ENSMUSG00000098350, Sumf2, Vkorc1l1, Gm42986, Kctd7, Ndufa12-ps, Gm15921, Tyw1, Gtf2i, Gtf2ird1,
Gm42882, Cldn3, Rhbdd2, Gm43091, Rasa4, Polr2j, Orai2, Gm5050, Cux1, Plod3, Znhit1, Vgf, Pilrb2, Gm43495, Cops6, Cnpy4, Taf6, Zfp157, Ints1, ENSMUSG00000064694, Gm43378, Rbakdn, Gm42502, Pdap1, Bud31,
Cyp3a44, Mtif3, Polr1d, Gm43156, 8430423G03Rik, Gm15408, ENSMUSG00000107271, Gm20488, Medag, B3glct, Fry, Pds5b, Bet1, Gm37883, Pon1, Tac1, C1galt1, ENSMUSG00000093317, St7, ENSMUSG00000098567, ENSMUSG00000098767, Cftr, ENSMUSG00000106871, Ptprz1, Tnpo3,
ENSMUSG00000082036, ENSMUSG00000086542, Cep41, Mkln1, Mkln1os, Podxl, Exoc4, Bpgm, Slc23a4, Cnot4, Stmp1, Mtpn, D630045J12Rik, Zc3hav1, Parp12, Kdm7a, Gm49041, Dennd2a, Braf, Prss59, ENSMUSG00000102622, Gm49885, Trbv12-3, ENSMUSG00000104326, ENSMUSG00000107543,
Clcn1, Gm44470, Tcaf3, Tcaf1, Gm43869, Cul1, Pdia4, Gm45738, Zfp775, ENSMUSG00000107990, Ccdc126, Gm26289, Cycs, 5430402O13Rik, ENSMUSG00000108236, Snx10, ENSMUSG00000085412, Hoxa1, Hotairm1, ENSMUSG00000098537, Hoxa2, Hoxaas2, Gm15050, ENSMUSG00000085696, Hottip,
ENSMUSG00000099173, ENSMUSG00000099229, Gm24355, ENSMUSG00000089209, Creb5, Gm44185, Lsm5, Kbtbd2, ENSMUSG00000108080, ENSMUSG00000108260, Herc3, Ccser1, ENSMUSG00000097924, Mad2l1, Vmn1r35, Gng12, ENSMUSG00000053442, Serbp1, Smyd1, Mir8112, Gm44321, Rnf103, Usp39, Mat2a, Particl,
Gm45053, Tgoln1, Gm38114, Kcmf1, Mrpl19, Aup1, Htra2, Ino80b, Mob1a, Gm6342, Gm15475, Gm44011, ENSMUSG00000088849, ENSMUSG00000081669, Spr, Noto, C87436, Isy1, Ruvbl1, Gm44178, Chchd6, Iqsec1, ENSMUSG00000097693, Tmem43, Chchd4,
Gm45218, Ccdc174, Gm44712, Kbtbd8, ENSMUSG00000085413, Arl6ip5, Gm25852, Frmd4b, ENSMUSG00000107989, Gm17055, Gm23244, Rpusd3, Il17re, Hrh1, Timp4, Zfand4, Gm44103, Mir7043, ENSMUSG00000107434, Lrtm2, Wnk1, Gm44148, ENSMUSG00000098864, M6pr, Phc1,
Dppa3, Pex5, Mir141, Gm29008, Atn1, Gm45234, ENSMUSG00000101191, Gm42739, Gm19065, ENSMUSG00000098728, Clec2e, ENSMUSG00000098268, Olr1, Gm5886, ENSMUSG00000108263, Mansc1, Gprc5a, Hebp1, Gm19434, Fam234b, Wbp11, BC049715, Eps8, Dera, Gm44013,
ENSMUSG00000080921, Slco1a7, Slco1a1, Recql, Golt1b, St8sia1, Gm44164, Mrps35, ENSMUSG00000086019, Ipo8, 2610017A05Rik, ENSMUSG00000085355, ENSMUSG00000107526, Resf1, Eps8l1, Gm15494, Ppp6r1, Gm44878, Garin5b, Gm36371, Zfp78, Gm26325, Selenow, Dhx34, Ccdc9,
Calm3, Gm9521, Ccdc61, ENSMUSG00000097266, Ercc1, Ercc2, Klc3, Nkpd1, Relb, Cblc, Zfp235, Irgq, Gm53033, Dedd2, ENSMUSG00000108523, B3gnt8, Bckdha, Exosc5, Cyp2f2, Zfp974, Gm26891, Fcgbpl1, Fbl, ENSMUSG00000109015, Zfp36,
Mrps12, Sars2, Hnrnpl, Gm44702, Lgals4, Psmd8, Kcnk6, Dpf1, ENSMUSG00000063623, ENSMUSG00000093495, Zfp146, Gm5113, Cox7a1, Capns1, Sdhaf1, Arhgap33, Upk1a, Cox6b1, Lgi4, Fxyd3, ENSMUSG00000086526, Cebpg, ENSMUSG00000108333, Gm37452, Gm30684,
Plekhf1, Nr1h2, Gm15545, Prmt1, Irf3, Bax, Nucb1, Fut2, Gm18706, Spty2d1, Gm32031, Tmem86a, Gm45474, Mrgprc1-ps, Gm45282, Tubgcp5, Nipa2, ENSMUSG00000087178, Rps12l1, Mir344b, Gm44718, Gm44722, Mir211, Gm20457, Gm44794,
Tm2d3, Cers3, Synm, Gm45102, Gm44811, ENSMUSG00000066697, Gm45066, Gm29295, Gm36633, 1700011C11Rik, Fam174b, ENSMUSG00000091890, Akap13, Gm26729, Mfge8, Zfp710, Gm21057, ENSMUSG00000108757, Sema4b, Unc45a, Blm, 2900076A07Rik, Stard5, Gm16638, Fah,
Ctsc, ENSMUSG00000094780, ENSMUSG00000096631, Tmem135, Gm44995, Prss23, Me3, ENSMUSG00000092071, Gm45039, Ints4, Rsf1, Aamdc, Gm18943, Gdpd5, Arrb1, ENSMUSG00000099137, Mrpl48, ENSMUSG00000110301, Clpb, Anapc15, Rrm1, Or55b3, Or52k2, ENSMUSG00000082739, Trim6,
Trim12a, Gm15133, Gm45632, Arfip2, ENSMUSG00000089847, Gm45799, Rnf141, Gm45615, Psma1, Snord14a, Rps13, Smg1, 4930583K01Rik, Coq7, Acsm5, Rbbp6, Eif3c, Bola2, Slx1b, Ppp4c, Gm57854, Zfp771, Dctpp1, Zfp764l1, Zfp764,
Zfp689, B130055M24Rik, Trim72, ENSMUSG00000087530, Inpp5f, ENSMUSG00000050189, Dmbt1, Acadsb, Ikzf5, Oat, Abraxas2, ENSMUSG00000110026, Fank1, Gm45339, 9430038I01Rik, Gm9358, Lrrc27, Stk32c, Gm45328, Cyp2e1, Pgghg, Mir210, Tmem80, Pidd1, Chid1,
Muc5ac, Igf2, Slc67a1, Nap1l4, Bc1, Tpcn2, Gm16180, Saxo5, Zfp358, Xab2, Pet100, Shcbp1, Gm45074, Lig4, ENSMUSG00000109432, ENSMUSG00000088641, Gm15347, F10, Gm25014, Fbxo25, Tdrp, ENSMUSG00000090334, Gm16725, Gm20797, Nek5,
Ckap2, Thsd1, Mrps31, ENSMUSG00000097042, Kat6a, Tcim, Gm16933, 5430421F17Rik, Gm39147, Pomk, Thap1, ENSMUSG00000097262, Got1l1, Pofut3, ENSMUSG00000097442, Mboat4, Gm8268, B930018H19Rik, Lonrf1, Trmt9b, AI429214, ENSMUSG00000092685, Mtnr1a, Snx25, Gm15634,
ENSMUSG00000110374, Gpm6a, Sap30, BC030500, Galntl6, Gm45651, Palld, Gm24580, Tll1, Zfp869, Tmem161a, Rex1bd, Rpl18a, Ocel1, Unc13a, Fcho1, Gm18924, Hmgxb4, Gm45285, Gm45714, Gm30329, Smad1, Gm17999, Elmod2, Ddx39a,
Nacc1, Nfix, ENSMUSG00000106513, Cnep1r1, Brd7, Nkd1, Gm45643, Gm45363, Gm36243, Lpcat2, Gm45727, Gm45764, Gm26843, Nudt21, Ogfod1, Mt2, Gm45774, ENSMUSG00000110524, Herpud1, Polr2c, Adgrg1, Agrp, Gm5914, Pskh1, Gm16156,
Ddx28, Esrp2, 1810019D21Rik, Terf2, Mir7075, Psmd7, Gm38042, Gm38318, Dhodh, Ap1g1, Marveld3, Aars1, Zfp1, Adat1, Sdr42e1, Atp2c2, Fbxo31, Il17c, Acsf3, Gm39271, Rpl13, Nup133, Gm45890, Cog2, Agt,
Kcnk1, ENSMUSG00000110498, Zfp1006, Gm10719, Gm10718, Gm10715, Cwf19l2, Birc2, Yap1, Cfap300, ENSMUSG00000078117, Phxr4, Gm18997, Panx1, Zfp560, ENSMUSG00000110910, Zfp26, ENSMUSG00000087728, Fdx2, Gm49373, Tyk2, Cdkn2d, 1810064F22Rik, Zfp809, Jam3,
Gm47481, ENSMUSG00000066771, ENSMUSG00000103259, Chek1, Gm48717, Ccdc15, Tbrg1, ENSMUSG00000111708, Or8g50, Or10g7, Gm16096, Jhy, Gm47931, H2ax, ENSMUSG00000105072, Gm48853, ENSMUSG00000088028, Gm47232, BC049987, Treh, Atp5mg, Tmprss13, A830035O19Rik, ENSMUSG00000110864, ENSMUSG00000094895,
Cadm1, Sdhd, Timm8b, Cryab, Hspb2, 4930550C14Rik, Tnfaip8l3, Snx33, Ptpn9, Mpi, Cyp1a1, Edc3, Arid3b, Ccdc33, Tbc1d21, 1700072B07Rik, Thsd4, Fem1b, Cln6, Pias1, Map2k1, Rab11a, Plekho2, Csnk1g1, Gm28379,
Gm22145, C2cd4b, ENSMUSG00000111621, Anxa2, Gcnt3, Rnf111, Gm32511, Myzap, Gm16551, Gm20649, Leo1, Bmp5, Hmgcll1, Gm26903, Sack1b, Gm27156, C920006O11Rik, ENSMUSG00000110919, Gsta2, Gm47430, 4930429F24Rik, ENSMUSG00000111827, Myo6, Hmgn3, Gm29054,
Gm27216, Lca5, Gm2109, Gm39388, 4930554C24Rik, Gm38230, ENSMUSG00000093074, Tbx18, Gm37374, ENSMUSG00000111666, ENSMUSG00000102406, Plscr1, Plscr2, Plscr1l1, 4933400C23Rik, ENSMUSG00000111352, Gm29395, Slc9a9, Zbtb38, Gm18914, Gm47199, 4930422M22Rik, Dbr1, Cldn18, Gm23949,
Stag1, Msl2, Gm37962, Ppp2r3a, Gm47416, ENSMUSG00000065466, Acad11, ENSMUSG00000099773, Pik3r4, Twf2, Abhd14a, Tmem115, Gm16343, Gm20529, Mst1, Rnf123, Nicn1, Impdh2, Slc25a20, Nckipsd, Trex1, Cdc25a, Dhx30, Smarcc1, Fbxl2,
4930520O04Rik, Gm27002, ENSMUSG00000080495, Tgfbr2, Rbms3, Gm17396, Plcd1, Acaa1a, Acvr2b, Cx3cr1, Gm47064, 4930593C16Rik, Nktr, Snrk, Abhd5, Gm35501, Gm35549, 1110059G10Rik, Kif15, Tmem42, Gm9856, Gm49323, Cdcp1, Lars2, Sacm1l,
ENSMUSG00000111194, Nlrp4g, Slc35a2, Dynlt3, Rpgr, 1810030O07Rik, Usp9x, Gm14636, Gm9083, Klhl13, Gm14541, Nkap, Utp14a, Mospd1, Mtmr1, Bcap31, Abcd1, Hcfc1, ENSMUSG00000015290, Slc10a3, Prkx, Pbsn, Rpl13-ps5, Las1l, Ar,
Pja1, Igbp1, Ogt, Gm14860, Gm26020, Hmgn5, Apool, Pof1b, Gla, Hnrnph2, Armcx1, Tceal8, Tceal9, Pfkfb1, Kdm5c, ENSMUSG00000083823, Rs1, Siah1b, Glra2, Arhgap6, Uty

Transcription factor: Foxa1 (forkhead box A1)
